GO term: L-phosphoserine phosphatase activity
Species: Dictyostelium discoideum
Database: Gene Ontology annotations
Description: Catalysis of the reaction: O-phospho-L-serine + H2O = L-serine + phosphate, on a free amino acid.
Identifier: GO:0036424
Parent terms: is a phosphatase activity
Aspect: molecular function
Evidence codes: IBA biological aspect of ancestor; IEA electronic annotation

Genes annotated directly (2):
- serB (phosphoserine phosphatase): enables, IEA; IBA
- vps29 (metallophosphoesterase domain-containing protein): enables, IEA
